Gastrointestinal Hemorrhage
Homo sapiens, DisGeNET, all sources

UMLS: C0017181
Class: Pathologic Function

Score 0.3 or more (10):
APC, AVP, CSF2, GAP43, LTF, RELN, VWF, SLC5A6, GAL, NRSN1

Score 0.1 to 0.3 (112):
- BAX (BCL2 associated X, apoptosis regulator)
- ACVRL1 (activin A receptor like type 1)
- ALDOB (aldolase, fructose-bisphosphate B)
- FAS (Fas cell surface death receptor)
- ABCC6 (ATP binding cassette subfamily C member 6)
- ARVCF (ARVCF delta catenin family member)
- ATP7A (ATPase copper transporting alpha)
- B2M (beta-2-microglobulin)
- BMPR1A (bone morphogenetic protein receptor type 1A)
- C4A (complement C4A (Chido/Rodgers blood group))
- CBS (cystathionine beta-synthase)
- LYST (lysosomal trafficking regulator)
- CCR1 (C-C motif chemokine receptor 1)
- COMT (catechol-O-methyltransferase)
- CTLA4 (cytotoxic T-lymphocyte associated protein 4)
- CTNNB1 (catenin beta 1)
- ENG (endoglin)
- F2 (coagulation factor II, thrombin)
- F5 (coagulation factor V)
- F7 (coagulation factor VII)
- F9 (coagulation factor IX)
- F10 (coagulation factor X)
- F11 (coagulation factor XI)
- FAH (fumarylacetoacetate hydrolase)
- FGA (fibrinogen alpha chain)
- FGB (fibrinogen beta chain)
- FGG (fibrinogen gamma chain)
- GDF2 (growth differentiation factor 2)
- GP1BA (glycoprotein Ib platelet subunit alpha)
- GP1BB (glycoprotein Ib platelet subunit beta)
- GP9 (glycoprotein IX platelet)
- MSH6 (mutS homolog 6)
- HLA-B (major histocompatibility complex, class I, B)
- HLA-DPA1 (major histocompatibility complex, class II, DP alpha 1)
- HLA-DPB1 (major histocompatibility complex, class II, DP beta 1)
- HPGD (15-hydroxyprostaglandin dehydrogenase)
- RBPJ (recombination signal binding protein for immunoglobulin kappa J region)
- IL10 (interleukin 10)
- IL12A (interleukin 12A)
- ITGA2B (integrin subunit alpha 2b)
- ITGB3 (integrin subunit beta 3)
- JAK2 (Janus kinase 2)
- KIT (KIT proto-oncogene, receptor tyrosine kinase)
- KRAS (KRas proto-oncogene, GTPase)
- LBR (lamin B receptor)
- LRP5 (LDL receptor related protein 5)
- EPCAM (epithelial cell adhesion molecule)
- SMAD4 (SMAD family member 4)
- MEFV (MEFV innate immunity regulator, pyrin)
- MLH1 (mutL homolog 1)
- MPL (MPL proto-oncogene, thrombopoietin receptor)
- MSH2 (mutS homolog 2)
- MVK (mevalonate kinase)
- MYC (MYC proto-oncogene, bHLH transcription factor)
- MYD88 (MYD88 innate immune signal transduction adaptor)
- NOTCH1 (notch receptor 1)
- PDGFRA (platelet derived growth factor receptor alpha)
- ENPP1 (ectonucleotide pyrophosphatase/phosphodiesterase 1)
- PIK3CA (phosphatidylinositol-4,5-bisphosphate 3-kinase catalytic subunit alpha)
- PLOD1 (procollagen-lysine,2-oxoglutarate 5-dioxygenase 1)
- PMS1 (PMS1 homolog 1, mismatch repair system component)
- PMS2 (PMS1 homolog 2, mismatch repair system component)
- PRKCSH (PRKCSH beta subunit of glucosidase II)
- PRTN3 (proteinase 3)
- RPS20 (ribosomal protein S20)
- RREB1 (ras responsive element binding protein 1)
- SDHA (succinate dehydrogenase complex flavoprotein subunit A)
- SDHB (succinate dehydrogenase complex iron sulfur subunit B)
- SDHC (succinate dehydrogenase complex subunit C)
- SDHD (succinate dehydrogenase complex subunit D)
- SLCO2A1 (solute carrier organic anion transporter family member 2A1)
- STAT4 (signal transducer and activator of transcription 4)
- STK11 (serine/threonine kinase 11)
- TBX1 (T-box transcription factor 1)
- TGFBR2 (transforming growth factor beta receptor 2)
- TLR4 (toll like receptor 4)
- TNXB (tenascin XB)
- TSC1 (TSC complex subunit 1)
- TSC2 (TSC complex subunit 2)
- HIRA (histone cell cycle regulator)
- UFD1 (ubiquitin recognition factor in ER associated degradation 1)
- WFS1 (wolframin ER transmembrane glycoprotein)
- KLRC4 (killer cell lectin like receptor C4)
- GFI1B (growth factor independent 1B transcriptional repressor)
- FCGR2C (Fc gamma receptor IIc (gene/pseudogene))
- CYP7B1 (cytochrome P450 family 7 subfamily B member 1)
- SEC24C (SEC24 homolog C, COPII component)
- SLC25A13 (solute carrier family 25 member 13)
- IKZF1 (IKAROS family zinc finger 1)
- SEC63 (SEC63 protein translocation regulator)
- PUF60 (poly(U) binding splicing factor 60)
- FAN1 (FANCD2 and FANCI associated nuclease 1)
- PTPN22 (protein tyrosine phosphatase non-receptor type 22)
- MLH3 (mutL homolog 3)
- ERAP1 (endoplasmic reticulum aminopeptidase 1)
- DLL4 (delta like canonical Notch ligand 4)
- TET2 (tet methylcytosine dioxygenase 2)
- AGGF1 (angiogenic factor with G-patch and FHA domains 1)
- ARHGAP31 (Rho GTPase activating protein 31)
- DOCK6 (dedicator of cytokinesis 6)
- XYLT1 (xylosyltransferase 1)
- XYLT2 (xylosyltransferase 2)
- SEMA4A (semaphorin 4A)
- RHBDF2 (rhomboid 5 homolog 2)
- STN1 (STN1 subunit of CST complex)
- HSD3B7 (hydroxy-delta-5-steroid dehydrogenase, 3 beta- and steroid delta-isomerase 7)
- IL23R (interleukin 23 receptor)
- JMJD1C (jumonji domain containing 1C)
- EOGT (EGF domain specific O-linked N-acetylglucosamine transferase)
- UBAC2 (UBA domain containing 2)
- CISD2 (CDGSH iron sulfur domain 2)
- IL12A-AS1 (IL12A antisense RNA 1)
